ZFP64 (ZFP64 zinc finger protein)
Homo sapiens, ChEA3 tissue library, adipose

Content: genes co-expressed with the factor in samples of this tissue

Co-expressed genes (300):
HCFC1, NCOR2, MORN1, SMARCA4, PTPN14, CSTPP1, GTF2IRD1, SIMC1, YEATS2, ZNF526, ZNF609, APC2, MPP4, FOXK1, ERC1, PCNT, PCDHGA6, SPICE1, MARK4, EVC2, ZNF407, CDK12, MOK, CCDC142, GTF3C1,
SMARCC1, ALG11, RFT1, ANKRD11, PKNOX1, FIP1L1, KCNJ14, RILPL1, DLG5, ORAI2, POLR1G, ZNF346, FAM193A, TERF2, HUWE1, SEC16A, POLR3A, MBD5, RPTOR, SIPA1L3, GLG1, PPP1R10, ZFP82, CLEC16A, SLC16A4,
TMEM131, BRD4, TTLL4, TCP11L1, POLR3D, BCAS4, RAD51B, PCDHGB3, TNRC18, CLCN2, EMC1, PCDHGA5, HUS1, ANKRD17, SRD5A1, CBX5, MTCL2, ABCB9, TFAP4, NF1, B3GALNT2, TP53, TRIM11, CABYR, EIF4G1,
CPLANE1, ZNF619, ABL1, EPN1, SAP130, FBXL18, DNAJC16, GATAD2A, PCDHGA8, XYLB, CLASP1, TMPPE, SDCCAG8, RNF216, ZFHX4, AC096949.1, PROSER3, METTL22, POFUT3, RAI1, TECPR2, RNF216P1, MEIOC, ERCC6, VPS13B,
MED17, PCDHGB8P, USP42, CUX1, CCDC171, ZNF236, ANKS3, HHIPL1, CFAP251, SSH1, ZNF618, B3GAT1, ZNF250, HSPD1P11, ARHGAP35, ZNF282, CHP2, COX19, DEPDC5, KDM4B, RDH16, PCDHGB9P, CCDC169, RRBP1, NDE1,
EVC, TMEM234, GBF1, AC007256.5, CLIP2, TSEN2, CCNK, EPG5, EFCAB6, TTLL11, TRIM32, RP11-468E2.4, SRCAP, MDH1B, SAMD4B, ZNF490, QSER1, ZNF283, CEP89, TRRAP, FARP1, MEAK7, CDAN1, SART3, STPG1,
DDX10, FGGY, TCAF2, LARP1, EFCAB5, CCDC157, POLR1A, GIGYF2, CTB-50L17.10, PHRF1, NBEAL1, PATE4, TEX10, ATP8B3, XRCC2, ZSWIM4, ALMS1, HERC2, IL1RAP, KDM5B, ST3GAL2, TP53BP1, URB1, NFX1, PEAK1,
KIAA0586, UBE4B, CTCFL, ZNF746, FKRP, SPATS2, RP11-9J18.1, SCLT1, UBE3D, ANKRD27, AC063976.7, SENP1, INVS, KCNRG, TBC1D32, EIF4G3, KLC1, PAXIP1, C19orf47, RP11-176H8.1, DENND1A, AMER1, POLA2, SLC22A20P, PRR12,
DTX2, AFAP1, GNL3L, RP11-454F8.2, DCP1B, MAML1, CPT1C, EYA3, PRELID3A, UGT1A1, PSPN, CC2D2A, TCOF1, CHAF1B, PRDM5, S1PR2, PLXNA3, MTRFR, BMP2KL, TENM3, LIG3, HTR3B, RP11-289A15.1, BICRA, ZNF213,
GOLGA3, ZNF764, SH2D6, ZFYVE26, APBA3, BNC2, RP11-244H3.4, C2orf81, MSH6, ZSCAN20, NIM1K, CCDC136, TAMM41, IGF1R, PEDS1, TEX9, ABI2, RP11-286N22.8, ZCCHC7, SMG9, RP11-536C10.3, WNK3, EP300, DPYSL2, ZSCAN22,
GALK2, QPCTL, PRRC2C, GLRA1, SKA1, IFT140, AFG2A, SIGLEC15, BORCS5, ZNF221, IRGQ, HTN1, MEIS3, CREB3L2, DOCK7, CYP20A1, AP3D1, HECTD4, PAK4, AP3B1, ZBED4, SPECC1L, ARSG, MAGEB10, TUT4,
SLC4A1AP, AC141586.5, NEK6, LCTL, MYOF, DBN1, CNOT4, SPIRE2, NWD1, ZDHHC24, PCDHGB7, NOPCHAP1, PCDHGB5, KCTD1, GCN1, FOXK2, SPDYE8, FARP2, PHF20, TONSL, SNIP1, FRG2C, MYO19, PDE12, CDC42BPA
